estrogen signaling pathway
Rattus norvegicus, Rat Genome Database Pathway Ontology annotations

Estrogens are C18 steroid hormones that constitute the females sex hormones. Estrogens signal via the estrogen receptor which, once activated, drives the expression of target genes.

Identifier: PW:0000507
Parent terms: is a sex steroids signaling pathway; is a transcription factor mediated signaling pathway; is a transcription pathway via transcription factor mediated signaling
Evidence codes: IDA direct assay; IMP mutant phenotype; ISO sequence orthology

Genes annotated directly (30):
- Ncoa1 (nuclear receptor coactivator 1): ISO PMID:16394250
- Ncor2 (nuclear receptor co-repressor 2): ISO PMID:16394250
- Ddx5 (DEAD-box helicase 5): ISO PMID:16394250
- Ncoa2 (nuclear receptor coactivator 2): ISO PMID:16394250
- Ncor1 (nuclear receptor co-repressor 1): ISO PMID:16394250
- Stip1 (stress-induced phosphoprotein 1): ISO PMID:18451092
- Gper1 (G protein-coupled estrogen receptor 1): IDA PMID:20445128; IMP PMID:20445128; ISO PMID:19274700; 1 more
- Src (SRC proto-oncogene, non-receptor tyrosine kinase): IMP PMID:17928626; IMP PMID:20445128
- Ptges3 (prostaglandin E synthase 3): ISO PMID:18451092
- Dnaja2 (DnaJ heat shock protein family (Hsp40) member A2): ISO PMID:18451092
- Siah2 (siah E3 ubiquitin protein ligase 2): ISO PMID:16394250
- Hsp90ab1 (heat shock protein 90 alpha family class B member 1): ISO PMID:18451092
- Ppid (peptidylprolyl isomerase D): ISO PMID:18451092
- Prmt1 (protein arginine methyltransferase 1): ISO PMID:16394250
- Crebbp (CREB binding lysine acetyltransferase): ISO PMID:16394250
- Ascc1 (activating signal cointegrator 1 complex subunit 1): ISO PMID:16394250
- Esr2 (estrogen receptor 2): IDA PMID:15564578; IDA PMID:17928626; ISO PMID:19274700
- Sra1 (steroid receptor RNA activator 1): ISO PMID:16394250
- Ncoa3 (nuclear receptor coactivator 3): IDA PMID:11713241; ISO PMID:16394250
- Fkbp4 (FKBP prolyl isomerase 4): ISO PMID:18451092
- Hsp90aa1 (heat shock protein 90 alpha family class A member 1): ISO PMID:18451092
- Ep300 (EP300 lysine acetyltransferase): ISO PMID:16394250
- Carm1 (coactivator-associated arginine methyltransferase 1): ISO PMID:16394250
- Esr1 (estrogen receptor 1): IDA PMID:17928626; ISO PMID:16651458; ISO PMID:19274700
- Nrip1 (nuclear receptor interacting protein 1): ISO PMID:16394250
- Ncoa6 (nuclear receptor coactivator 6): IDA PMID:10866662; ISO PMID:16394250
- Phb2 (prohibitin 2): ISO PMID:16394250
- Med1 (mediator complex subunit 1): ISO PMID:16394250
- Calcoco1 (calcium binding and coiled coil domain 1): ISO PMID:16394250
- Hspa4 (heat shock protein family A (Hsp70) member 4): ISO PMID:18451092
